Organism: Danio rerio
Source: Gene Ontology annotations
Aspect: biological process
Evidence codes: IMP mutant phenotype

Genes annotated directly (1):
- tbx4 (T-box transcription factor 4): acts upstream of or within, IMP PMID:21344479; IMP PMID:27974754

GO term: pelvic fin development
The process whose specific outcome is the progression of the pelvic fin over time, from its formation to the mature structure.
Identifier: GO:0033340
Parent terms: is a fin development; is a limb development
Child terms with annotated genes: pelvic fin morphogenesis (1)
